Organism: Mus musculus
Source: miEAA, miRWalk GO mature

microRNAs (24):
mmu-let-7b-5p, mmu-miR-124-3p, mmu-miR-135a-5p, mmu-miR-140-5p, mmu-miR-146a-5p, mmu-miR-17-5p, mmu-miR-181a-5p, mmu-miR-199a-3p, mmu-miR-19b-3p, mmu-miR-223-3p, mmu-miR-23b-3p, mmu-miR-24-3p, mmu-miR-26a-5p, mmu-miR-27b-3p, mmu-miR-301b-3p, mmu-miR-30e-5p, mmu-miR-340-5p, mmu-miR-34a-5p, mmu-miR-34c-5p, mmu-miR-466h-5p, mmu-miR-7578, mmu-miR-7b-5p, mmu-miR-9-5p, mmu-miR-93-5p

microRNA set: GO0000979 rna polymerase ii core promoter sequence specific dna binding
